Organism: Homo sapiens
Source: Probes & Drugs

Targets (25):
- ALDH1A1 (aldehyde dehydrogenase 1 family member A1): biochemical pActivity 4.4
- CYP3A4 (cytochrome P450 family 3 subfamily A member 4): biochemical pActivity 5.0
- GABRA1 (gamma-aminobutyric acid type A receptor subunit alpha1): biochemical pActivity 6.82
- GABRA2 (gamma-aminobutyric acid type A receptor subunit alpha2): biochemical pActivity 6.82
- GABRA3 (gamma-aminobutyric acid type A receptor subunit alpha3): biochemical pActivity 6.82
- GABRA4 (gamma-aminobutyric acid type A receptor subunit alpha4): biochemical pActivity 6.82
- GABRA5 (gamma-aminobutyric acid type A receptor subunit alpha5): biochemical pActivity 6.82
- GABRA6 (gamma-aminobutyric acid type A receptor subunit alpha6): biochemical pActivity 6.82
- GABRB1 (gamma-aminobutyric acid type A receptor subunit beta1): biochemical pActivity 6.82
- GABRB2 (gamma-aminobutyric acid type A receptor subunit beta2): biochemical pActivity 6.82
- GABRB3 (gamma-aminobutyric acid type A receptor subunit beta3): biochemical pActivity 6.82
- GABRD (gamma-aminobutyric acid type A receptor subunit delta): biochemical pActivity 6.82
- GABRE (gamma-aminobutyric acid type A receptor subunit epsilon): biochemical pActivity 6.82
- GABRG1 (gamma-aminobutyric acid type A receptor subunit gamma1): biochemical pActivity 6.82
- GABRG2 (gamma-aminobutyric acid type A receptor subunit gamma2): biochemical pActivity 6.82
- GABRG3 (gamma-aminobutyric acid type A receptor subunit gamma3): biochemical pActivity 6.82
- GABRP (gamma-aminobutyric acid type A receptor subunit pi): biochemical pActivity 6.82
- GABRQ (gamma-aminobutyric acid type A receptor subunit theta): biochemical pActivity 6.82
- HPGD (15-hydroxyprostaglandin dehydrogenase): biochemical pActivity 4.4
- HSD17B10 (hydroxysteroid 17-beta dehydrogenase 10): biochemical pActivity 4.6
- KDM4E (lysine demethylase 4E): biochemical pActivity 4.8
- MAPT (microtubule associated protein tau): biochemical pActivity 4.88
- RORC (RAR related orphan receptor C): biochemical pActivity 4.65
- TAS2R39 (taste 2 receptor member 39): antagonist; biochemical pActivity 4.66
- TP53 (tumor protein p53): biochemical pActivity 4.9

Compound: PD078581
